# Dsl1p complex

Organism: Homo sapiens
Source: Enrichr library Jensen COMPARTMENTS
Set type: proteins located in a subcellular compartment
Resource: http://compartments.jensenlab.org/

Genes (21):
- ARF1 (ARF GTPase 1)
- SLC25A17 (solute carrier family 25 member 17)
- VPS53 (VPS53 subunit of GARP complex)
- COG4 (component of oligomeric golgi complex 4)
- ELF3 (E74 like ETS transcription factor 3)
- ZNF787 (zinc finger protein 787)
- ARFGAP3 (ARF GTPase activating protein 3)
- ARFGAP1 (ARF GTPase activating protein 1)
- GOLPH3 (golgi phosphoprotein 3)
- COPB1 (coat protein complex I subunit beta 1)
- UNC13B (unc-13 homolog B)
- SCFD1 (sec1 family domain containing 1)
- PEX3 (peroxisomal biogenesis factor 3)
- RINT1 (RAD50 interactor 1)
- EXOC3 (exocyst complex component 3)
- ZW10 (zw10 kinetochore protein)
- COPE (coat protein complex I subunit epsilon)
- NSF (N-ethylmaleimide sensitive factor, vesicle fusing ATPase)
- COPB2 (coat protein complex I subunit beta 2)
- PMM2 (phosphomannomutase 2)
- STX18 (syntaxin 18)
